# osteogenesis imperfecta type 18

Organism: Danio rerio
Source: Alliance of Genome Resources disease annotations
Evidence codes: IEA electronic annotation

An osteogenesis imperfecta characterized by congenital bowing of the long bones, wormian bones, blue sclerae, vertebral collapse, and multiple fractures in the first years of life that has material basis in homozygous or compound heterozygous mutation in TENT5A on chromosome 6q14.1.

Associated genes (2):
- tent5ab (terminal nucleotidyltransferase 5Ab): implicated via orthology, IEA based on TENT5A (Hsa)
- tent5aa (terminal nucleotidyltransferase 5Aa): implicated via orthology, IEA based on TENT5A (Hsa)

Identifier: DOID:0111848
Synonyms: OI18; osteogenesis imperfecta type XVIII
Parent terms: is a autosomal recessive disease; is a osteogenesis imperfecta
